protein complex localization (GO:0031503)
Caenorhabditis elegans, WormEnrichr library Coexpression Predicted GO Biological Process 2018

Set type: genes predicted for the term from their co-expression with genes already linked to it

Genes (200):
arl-3 xbx-1 sym-2 lgc-20 mcp-1 acr-14 mapk-15 mec-7 jbts-14 pag-3 osm-6 sad-1 mdl-1 tbx-2 tbc-18 twf-2 osm-12 rgs-1 che-12 ser-2 K07C11.10 ets-5 ast-1 clhm-1 ceh-28
bbs-8 Y71F9AR.2 hlh-15 ehn-3 C56G2.4 ift-139 cka-2 daf-10 aptf-1 marc-4 twk-31 dyf-6 kap-1 osm-1 Y67D8C.9 ric-19 glr-8 ift-74 ldb-1 sol-1 unc-115 aexr-2 srh-25 lgc-25 lpr-1
egl-30 acy-1 dyf-2 mls-1 ift-20 phy-4 lgc-4 sgn-1 syd-1 cpna-5 unc-3 ikb-1 F47G4.4 ric-3 hlh-6 ZK792.7 rgs-3 bro-1 acr-12 vab-3 lim-7 lin-11 dyf-1 mks-3 cmk-1
bus-18 R07B7.9 che-11 lim-4 ift-81 F26E4.3 cdkl-1 ptb-1 nphp-4 lpr-4 dhhc-11 plx-2 glr-5 his-41 kin-29 ins-6 daf-19 nhx-5 bug-1 gcy-36 madd-4 che-13 sup-9 ifta-2 pde-5
lpr-6 osm-5 srh-127 dma-1 cup-4 mks-6 ceh-22 gcy-33 lgc-28 pha-2 lad-2 mig-17 unc-14 eat-16 rrc-1 che-2 ttx-1 B0205.4 ceh-31 twk-43 mksr-2 fax-1 lgc-27 unc-30 unc-38
cav-2 bus-17 inpp-1 tmem-231 unc-6 fmi-1 calf-1 tmem-218 atgp-1 mec-2 ceh-6 nab-1 mks-5 Y57G11C.22 T09F5.1 mks-2 galt-1 dyf-18 stn-1 sfrp-1 exc-7 col-105 gcy-8 lin-44 dac-1
nmgp-1 gcy-32 tba-6 F09G8.5 F10E7.9 lgc-26 unc-42 lgc-38 dyf-19 rbf-1 F14B4.1 bbs-2 unc-41 ceh-48 exc-5 hlh-13 mec-3 egl-38 F48F7.3 jkk-1 T06C12.12 abch-1 mps-2 ccep-290 nhr-258
inx-19 mab-9 rhgf-2 gsa-1 lgc-23 unc-86 ceh-34 bbs-1 mks-1 vps-25 W09D10.5 jnk-1 ces-1 T22F3.12 twk-35 lin-31 B0198.3 strm-1 mksr-1 unc-36 nphp-1 che-3 lgc-39 glr-1 twk-11
